Organism: Saccharomyces cerevisiae
Source: YeastEnrichr library GO Biological Process 2018
Set type: genes annotated to a Gene Ontology biological process

Genes (10):
MIM2, MDM10, SAM35, SAM37, TOM20, MDM12, TOM6, TOM5, MMM1, MIM1

Gene set: mitochondrial outer membrane translocase complex assembly (GO:0070096)
